Organism: Homo sapiens
Source: Human Phenotype Ontology gene annotations

Genes with this phenotype in their diseases (1):
- CACNA1C (calcium voltage-gated channel subunit alpha1 C): Brugada syndrome 3 (OMIM:611875)

Phenotype: J wave
The J wave is a positive convex deflection that occurs at the junction of the QRS complex and ST segment, the J-point.
Identifier: HP:0012272
Synonyms: EKG J waves; Osborne waves
Parent terms: is a Abnormal EKG
